# regulation of microtubule polymerization

Organism: Rattus norvegicus
Source: Gene Ontology annotations
Aspect: biological process
Evidence codes: IEA electronic annotation; IMP mutant phenotype; ISO sequence orthology; ISS sequence or structural similarity

Any process that modulates the frequency, rate or extent of microtubule polymerization.

Genes annotated directly (10):
- Arl2 (ARF like GTPase 2): involved in, ISS; ISO
- Camsap1 (calmodulin regulated spectrin-associated protein 1): involved in, ISS; IEA; ISO
- Camsap2 (calmodulin regulated spectrin-associated protein family, member 2): involved in, ISS; IEA; ISO
- Clasp2 (cytoplasmic linker associated protein 2): involved in, ISO
- Gba2 (glucosylceramidase beta 2): involved in, ISS; ISO
- Ppp2ca (protein phosphatase 2 catalytic subunit alpha): involved in, IMP PMID:10640627; IEA
- Ppp2cal1 (protein phosphatase 2 catalytic subunit alpha like 1): involved in, IEA
- Ppp2cb (protein phosphatase 2 catalytic subunit beta): involved in, IMP PMID:10640627; IEA
- Slain2 (SLAIN motif family, member 2): involved in, ISO
- Slc39a12 (solute carrier family 39 member 12): acts upstream of or within, ISO

Genes annotated directly: involved in, IEA; ISO (5):
- Abl1 (ABL proto-oncogene 1, non-receptor tyrosine kinase)
- Mapre3 (microtubule-associated protein, RP/EB family, member 3)
- Kif21a (kinesin family member 21A)
- Prune1 (prune exopolyphosphatase 1)
- Camsap3 (calmodulin regulated spectrin-associated protein family, member 3)

Further genes annotated to more specific terms (52):
- Akap9 (A-kinase anchoring protein 9)
- Ankrd53 (ankyrin repeat domain 53)
- Apc (APC regulator of WNT signaling pathway)
- Arhgef7 (Rho guanine nucleotide exchange factor 7)
- Capzb (capping actin protein of muscle Z-line subunit beta)
- Cav1 (caveolin 1)
- Cav3 (caveolin 3)
- Cdh5 (cadherin 5)
- Cdk5rap2 (CDK5 regulatory subunit associated protein 2)
- Cdkn1b (cyclin-dependent kinase inhibitor 1B)
- Ckap5 (cytoskeleton associated protein 5)
- Clip1 (CAP-GLY domain containing linker protein 1)
- Clip3 (CAP-GLY domain containing linker protein 3)
- Dctn1 (dynactin subunit 1)
- Drg1 (developmentally regulated GTP binding protein 1)
- Dyrk1a (dual specificity tyrosine phosphorylation regulated kinase 1A)
- Eml2 (EMAP like 2)
- Fes (FES proto-oncogene, tyrosine kinase)
- Fkbp4 (FKBP prolyl isomerase 4)
- Gda (guanine deaminase)
- Git1 (GIT ArfGAP 1)
- Hspa1a (heat shock protein family A (Hsp70) member 1A)
- Hspa1b (heat shock protein family A (Hsp70) member 1B)
- Inpp5j (inositol polyphosphate-5-phosphatase J)
- Map1b (microtubule-associated protein 1B)
- Map2 (microtubule-associated protein 2)
- Mapk8 (mitogen-activated protein kinase 8)
- Mapre1 (microtubule-associated protein, RP/EB family, member 1)
- Mapt (microtubule-associated protein tau)
- Mecp2 (methyl CpG binding protein 2)
- Nav3 (neuron navigator 3)
- Nme7 (NME/NM23 family member 7)
- Numa1 (nuclear mitotic apparatus protein 1)
- Ocln (occludin)
- Pak1 (p21 (RAC1) activated kinase 1)
- Pde4dip (phosphodiesterase 4D interacting protein)
- Psrc1 (proline and serine rich coiled-coil 1)
- Rps3 (ribosomal protein S3)
- Rps3l1 (ribosomal protein S3 like 1)
- Sgk1 (serum/glucocorticoid regulated kinase 1)
- Ska1 (spindle and kinetochore associated complex subunit 1)
- Slain1 (SLAIN motif family, member 1)
- Snca (synuclein alpha)
- Stmn1 (stathmin 1)
- Stmn2 (stathmin 2)
- Tbcd (tubulin folding cofactor D)
- Togaram1 (TOG array regulator of axonemal microtubules 1)
- Tubb3 (tubulin, beta 3 class III)
- Tubb4a (tubulin, beta 4A class IVa)
- Tubb4b (tubulin, beta 4B class IVb)
- Tubb5 (tubulin, beta 5 class I)
- Tubb6 (tubulin, beta 6 class V)

Identifier: GO:0031113
Parent terms: is a regulation of microtubule polymerization or depolymerization; is a regulation of protein polymerization; is a regulation of supramolecular fiber organization
Regulates: regulates microtubule polymerization
Child terms with annotated genes: regulation of microtubule nucleation (11); negative regulation of microtubule polymerization (20); positive regulation of microtubule polymerization (34)
